Disease: Xia-Gibbs syndrome
Species: Mus musculus
Database: Rat Genome Database disease ontology annotations
Description: An autosomal dominant intellectual developmental disorder that has material basis in an autosomal dominant mutation of the AHDC1 gene on chromosome 1p36.1-p35.3.
Identifier: DOID:0070055
Synonyms: AHDC1-RELATED CONDITION; AHDC1-RELATED DISORDERS; AHDC1-related intellectual disability-obstructive sleep apnea-mild dysmorphism syndrome; autosomal dominant mental retardation 25; MRD25; XIGIS
Parent terms: is a autosomal dominant intellectual developmental disorder; is a syndrome
Evidence codes: IAGP association of genotype and phenotype; ISO sequence orthology

Genes annotated directly (1):
- Ahdc1 (AT hook, DNA binding motif, containing 1): IAGP from MouseDO; ISO from OMIM; ISO from ClinVar PMID:24791903
